Factor: CREB1 (cAMP responsive element binding protein 1) (part 9 of 10)
Species: Homo sapiens
Database: GTRD 20.06
Method: at least one ChIP-seq meta-cluster of the factor in the promoter, -1000 to +100 bp from the transcription start site

Bound genes, continued:
RNA5SP222, RNA5SP223, RNA5SP229, RNA5SP242, RNA5SP243, RNA5SP245, RNA5SP258, RNA5SP276, RNA5SP283, RNA5SP293, RNA5SP304, RNA5SP323, RNA5SP324, RNA5SP329, RNA5SP357, RNA5SP359, RNA5SP367, RNA5SP378, RNA5SP388, RNA5SP40, RNA5SP405, RNA5SP406, RNA5SP407, RNA5SP408, RNA5SP411,
RNA5SP412, RNA5SP413, RNA5SP429, RNA5SP432, RNA5SP434, RNA5SP440, RNA5SP442, RNA5SP444, RNA5SP445, RNA5SP448, RNA5SP452, RNA5SP456, RNA5SP477, RNA5SP481, RNA5SP488, RNA5SP490, RNA5SP492, RNA5SP493, RNA5SP51, RNA5SP512, RNA5SP53, RNA5SP532, RNA5SP60, RNA5SP65, RNA5SP78,
RNA5SP88, RNA5SP89, RNA5SP90, RNASE11, RNASE2, RNASE4, RNASE6, RNASE7, RNASEH1, RNASEH1-DT, RNASEH2A, RNASEH2B, RNASEH2C, RNASEK, RNASEK-C17orf49, RNASEL, RNASET2, RND1, RND2, RND3, RNF10, RNF103, RNF103-CHMP3, RNF11, RNF111,
RNF112, RNF113A, RNF114, RNF115, RNF121, RNF122, RNF123, RNF126, RNF128, RNF13, RNF130, RNF135, RNF138, RNF139, RNF139-DT, RNF14, RNF141, RNF144A, RNF144B, RNF145, RNF146, RNF148, RNF149, RNF150, RNF152,
RNF157, RNF157-AS1, RNF166, RNF167, RNF168, RNF169, RNF17, RNF170, RNF180, RNF181, RNF183, RNF185, RNF186, RNF186-AS1, RNF187, RNF19A, RNF19B, RNF2, RNF20, RNF207, RNF208, RNF212, RNF212-DT, RNF212B, RNF213,
RNF213-AS1, RNF214, RNF215, RNF216, RNF216P1, RNF217, RNF220, RNF222, RNF223, RNF224, RNF225, RNF227, RNF24, RNF25, RNF26, RNF31, RNF32, RNF32-DT, RNF34, RNF38, RNF39, RNF4, RNF40, RNF41, RNF43,
RNF44, RNF5, RNF6, RNF7, RNF8, RNFT1, RNFT1-DT, RNFT2, RNGTT, RNH1, RNLS, RNMT, RNPC3, RNPC3-DT, RNPEP, RNPEPL1, RNPS1, RNU1-1, RNU1-103P, RNU1-108P, RNU1-124P, RNU1-151P, RNU1-155P, RNU1-19P, RNU1-2,
RNU1-31P, RNU1-38P, RNU1-5P, RNU1-6P, RNU1-83P, RNU1-8P, RNU11, RNU12, RNU12-2P, RNU2-14P, RNU2-17P, RNU2-19P, RNU2-2, RNU2-32P, RNU2-37P, RNU2-4P, RNU2-53P, RNU2-55P, RNU2-56P, RNU2-58P, RNU2-62P, RNU2-63P, RNU2-6P, RNU2-70P, RNU4-1,
RNU4-2, RNU4-29P, RNU4-38P, RNU4-41P, RNU4-47P, RNU4-54P, RNU4-60P, RNU4-63P, RNU4-67P, RNU4-72P, RNU4-74P, RNU4-75P, RNU4ATAC, RNU4ATAC11P, RNU4ATAC18P, RNU4ATAC6P, RNU5A-1, RNU5A-8P, RNU5B-1, RNU5B-4P, RNU5D-1, RNU5E-1, RNU5E-4P, RNU5E-6P, RNU5F-1,
RNU5F-4P, RNU6-1, RNU6-1008P, RNU6-1013P, RNU6-1021P, RNU6-1027P, RNU6-1038P, RNU6-1055P, RNU6-107P, RNU6-1093P, RNU6-1096P, RNU6-10P, RNU6-1106P, RNU6-1108P, RNU6-1115P, RNU6-1129P, RNU6-112P, RNU6-1144P, RNU6-1149P, RNU6-1158P, RNU6-1160P, RNU6-1167P, RNU6-1177P, RNU6-117P, RNU6-1184P,
RNU6-1191P, RNU6-1196P, RNU6-1208P, RNU6-1211P, RNU6-1215P, RNU6-1218P, RNU6-122P, RNU6-1231P, RNU6-1236P, RNU6-1249P, RNU6-1251P, RNU6-1270P, RNU6-1273P, RNU6-1276P, RNU6-1281P, RNU6-1290P, RNU6-1299P, RNU6-12P, RNU6-1301P, RNU6-1309P, RNU6-1325P, RNU6-1336P, RNU6-159P, RNU6-166P, RNU6-169P,
RNU6-170P, RNU6-174P, RNU6-188P, RNU6-189P, RNU6-193P, RNU6-197P, RNU6-2, RNU6-200P, RNU6-210P, RNU6-215P, RNU6-226P, RNU6-228P, RNU6-237P, RNU6-274P, RNU6-277P, RNU6-27P, RNU6-285P, RNU6-287P, RNU6-288P, RNU6-28P, RNU6-301P, RNU6-308P, RNU6-316P, RNU6-317P, RNU6-323P,
RNU6-328P, RNU6-332P, RNU6-334P, RNU6-354P, RNU6-360P, RNU6-384P, RNU6-387P, RNU6-40P, RNU6-424P, RNU6-430P, RNU6-433P, RNU6-438P, RNU6-445P, RNU6-449P, RNU6-44P, RNU6-450P, RNU6-451P, RNU6-456P, RNU6-457P, RNU6-497P, RNU6-514P, RNU6-518P, RNU6-53P, RNU6-541P, RNU6-547P,
RNU6-563P, RNU6-573P, RNU6-599P, RNU6-628P, RNU6-638P, RNU6-642P, RNU6-647P, RNU6-651P, RNU6-652P, RNU6-658P, RNU6-659P, RNU6-665P, RNU6-672P, RNU6-678P, RNU6-684P, RNU6-693P, RNU6-7, RNU6-707P, RNU6-708P, RNU6-709P, RNU6-724P, RNU6-728P, RNU6-742P, RNU6-743P, RNU6-744P,
RNU6-745P, RNU6-781P, RNU6-786P, RNU6-794P, RNU6-795P, RNU6-797P, RNU6-8, RNU6-800P, RNU6-804P, RNU6-807P, RNU6-813P, RNU6-823P, RNU6-826P, RNU6-827P, RNU6-831P, RNU6-839P, RNU6-841P, RNU6-842P, RNU6-859P, RNU6-862P, RNU6-863P, RNU6-864P, RNU6-867P, RNU6-874P, RNU6-880P,
RNU6-881P, RNU6-883P, RNU6-889P, RNU6-89P, RNU6-9, RNU6-90P, RNU6-919P, RNU6-923P, RNU6-925P, RNU6-92P, RNU6-937P, RNU6-94P, RNU6-951P, RNU6-957P, RNU6-993P, RNU6ATAC, RNU6ATAC11P, RNU6ATAC27P, RNU6ATAC36P, RNU6ATAC3P, RNU7-1, RNU7-102P, RNU7-105P, RNU7-115P, RNU7-116P,
RNU7-123P, RNU7-130P, RNU7-138P, RNU7-156P, RNU7-159P, RNU7-160P, RNU7-194P, RNU7-195P, RNU7-27P, RNU7-30P, RNU7-38P, RNU7-41P, RNU7-45P, RNU7-48P, RNU7-4P, RNU7-55P, RNU7-60P, RNU7-65P, RNU7-70P, RNU7-71P, RNU7-74P, RNU7-97P, RNVU1-1, RNVU1-14, RNVU1-15,
RNVU1-18, RNVU1-19, RNVU1-2, RNVU1-21, RNVU1-22, RNVU1-23, RNVU1-24, RNVU1-26, RNVU1-27, RNVU1-28, RNVU1-2A, RNVU1-3, RNVU1-31, RNVU1-34, RNVU1-4, RNVU1-6, RNVU1-7, RNY1, RNY1P10, RNY1P11, RNY1P16, RNY3, RNY4, RNY4P10, RNY4P25,
RNY4P9, RO60, ROBO1, ROBO2, ROBO3, ROCK1, ROCK1P1, ROCK2, ROGDI, ROM1, ROMO1, ROPN1L, ROR1, ROR1-AS1, ROR2, RORA, RORA-AS1, RORB, RORC, RP1, RP1L1, RP2, RP9, RP9P, RPA1,
RPA2, RPA3, RPAIN, RPAP1, RPAP2, RPAP3, RPE, RPEL1, RPEP6, RPF1, RPF2, RPGR, RPGRIP1, RPGRIP1L, RPH3A, RPH3AL, RPIA, RPL10, RPL10A, RPL10AP12, RPL10AP6, RPL10L, RPL10P11, RPL10P12, RPL10P15,
RPL10P7, RPL10P8, RPL11, RPL11P2, RPL12, RPL12P12, RPL12P3, RPL12P37, RPL12P39, RPL12P45, RPL12P49, RPL12P5, RPL13, RPL13A, RPL13AP11, RPL13AP19, RPL13P, RPL13P5, RPL14, RPL14P4, RPL15, RPL17, RPL17-C18orf32, RPL17P16, RPL17P17,
RPL17P20, RPL17P29, RPL17P35, RPL17P6, RPL18, RPL18A, RPL18AP4, RPL18P13, RPL19, RPL19P14, RPL19P3, RPL21, RPL21P116, RPL21P117, RPL21P2, RPL21P25, RPL21P42, RPL21P43, RPL21P48, RPL21P49, RPL21P63, RPL21P7, RPL21P96, RPL22, RPL22L1,
RPL22P19, RPL23, RPL23A, RPL23AP15, RPL23AP16, RPL23AP21, RPL23AP23, RPL23AP28, RPL23AP5, RPL23AP51, RPL23AP7, RPL23AP74, RPL23AP79, RPL23AP8, RPL23AP82, RPL24, RPL26, RPL26L1, RPL26L1-AS1, RPL26P13, RPL26P19, RPL26P4, RPL27, RPL27A, RPL27AP2,
RPL28, RPL28P5, RPL29, RPL29P34, RPL3, RPL30, RPL30P9, RPL31, RPL31P18, RPL31P2, RPL31P24, RPL31P29, RPL31P30, RPL32, RPL32P23, RPL32P27, RPL32P3, RPL32P30, RPL34, RPL34-DT, RPL34P29, RPL35, RPL35A, RPL35AP14, RPL35AP17,
RPL35AP26, RPL35P10, RPL35P3, RPL35P5, RPL36, RPL36A, RPL36A-HNRNPH2, RPL36AL, RPL36AP14, RPL36AP21, RPL36AP47, RPL36AP48, RPL36P1, RPL36P10, RPL36P12, RPL37, RPL37A, RPL37A-DT, RPL37P11, RPL37P6, RPL38, RPL39, RPL39L, RPL3P4, RPL3P9,
RPL4, RPL41, RPL41P2, RPL4P6, RPL5, RPL5P11, RPL5P24, RPL6, RPL6P10, RPL6P31, RPL6P4, RPL6P7, RPL7, RPL7A, RPL7AP11, RPL7AP14, RPL7AP26, RPL7AP35, RPL7AP39, RPL7AP47, RPL7AP54, RPL7AP55, RPL7AP60, RPL7AP74, RPL7AP77,
RPL7AP83, RPL7L1, RPL7L1P8, RPL7L1P9, RPL7P3, RPL7P30, RPL7P44, RPL7P50, RPL7P7, RPL8, RPL8P5, RPL9, RPL9P12, RPL9P14, RPL9P24, RPL9P25, RPLP0, RPLP0P10, RPLP0P12, RPLP0P2, RPLP1, RPLP2, RPN1, RPN2, RPP14,
RPP21, RPP25, RPP25L, RPP30, RPP38, RPP38-DT, RPP40, RPPH1, RPPH1-2P, RPRD1A, RPRD1B, RPRD2, RPRM, RPS10, RPS10-NUDT3, RPS10P10, RPS10P23, RPS10P26, RPS10P3, RPS11, RPS12, RPS12P6, RPS13, RPS13P4, RPS13P8,
RPS14, RPS14P10, RPS15, RPS15A, RPS15AP14, RPS15AP29, RPS16, RPS17, RPS17P6, RPS17P7, RPS18, RPS18P3, RPS19, RPS19BP1, RPS2, RPS20, RPS20P23, RPS20P28, RPS20P29, RPS20P33, RPS21, RPS21-DT, RPS23, RPS23P5, RPS24,
RPS24P10, RPS24P12, RPS24P17, RPS25, RPS26, RPS26P59, RPS27, RPS27A, RPS27AP12, RPS27AP19, RPS27AP4, RPS27AP5, RPS27AP8, RPS27L, RPS27P30, RPS28, RPS29, RPS2P16, RPS2P17, RPS2P21, RPS2P23, RPS2P24, RPS2P30, RPS2P32, RPS2P37,
RPS2P46, RPS3, RPS3A, RPS3AP15, RPS3AP18, RPS3AP21, RPS3AP23, RPS3AP3, RPS4X, RPS4XP1, RPS4XP11, RPS4XP16, RPS4XP5, RPS4Y1, RPS4Y1P1, RPS5, RPS5P2, RPS5P5, RPS5P8, RPS6, RPS6KA1, RPS6KA2, RPS6KA2-IT1, RPS6KA3, RPS6KA4,
RPS6KA5, RPS6KA6, RPS6KB1, RPS6KB2, RPS6KC1, RPS6KL1, RPS6P17, RPS7, RPS7P11, RPS7P3, RPS8, RPS8P1, RPS9, RPS9P3, RPSA, RPSAP1, RPSAP17, RPSAP28, RPSAP31, RPSAP39, RPSAP45, RPSAP54, RPSAP71, RPSAP74, RPTOR,
RPUSD1, RPUSD2, RPUSD3, RPUSD4, RRAD, RRAGA, RRAGB, RRAGC, RRAGC-DT, RRAGD, RRAS, RRAS2, RRBP1, RREB1, RRH, RRM1, RRM2, RRM2B, RRN3, RRN3P1, RRN3P3, RRP1, RRP12, RRP15, RRP1B,
RRP36, RRP7A, RRP7BP, RRP8, RRP9, RRS1, RRS1-DT, RSAD1, RSAD2, RSBN1, RSBN1L, RSF1, RSKR, RSL1D1, RSL24D1, RSPH1, RSPH1-DT, RSPH14, RSPH3, RSPH4A, RSPO1, RSPO2, RSPO3, RSPRY1, RSRC1,
RSRC2, RSRP1, RSU1, RTBDN, RTBDN-AS1, RTCA, RTCB, RTEL1, RTEL1-TNFRSF6B, RTF1, RTF2, RTKN, RTKN2, RTL10, RTL5, RTL6, RTL8A, RTL8B, RTL8C, RTL9, RTN1, RTN2, RTN3, RTN4, RTN4IP1,
RTN4R, RTN4RL1, RTN4RL2, RTRAF, RTTN, RUBCN, RUBCNL, RUFY1, RUFY2, RUFY3, RUFY4, RUMY1, RUMY2, RUNDC1, RUNDC3A, RUNDC3B, RUNX1T1, RUNX2, RUNX3, RUSC1, RUSC1-AS1, RUSC2, RUSF1, RUSF1-DT, RUVBL1,
RUVBL1-AS1, RUVBL2, RWDD1, RWDD2A, RWDD2B, RWDD3, RWDD3-DT, RWDD4, RXFP3, RXFP4, RXRA, RXRB, RXRG, RXYLT1, RXYLT1-AS1, RYK, RYR1, RYR2, S100A1, S100A10, S100A11, S100A13, S100A14, S100A16, S100A2,
S100A3, S100A4, S100A6, S100A9, S100B, S100P, S100PBP, S100Z, S1PR1, S1PR2, S1PR5, SAA4, SAAL1, SAC3D1, SACK1A, SACK1A-AS1, SACK1B, SACK1D, SACK1E, SACK1F, SACK1G, SACK1H, SACM1L, SACS, SAE1,
SAFB, SAFB2, SAG, SALL1, SALL2, SALL3, SALL4, SALL4P5, SALRNA2, SALRNA3, SAMD10, SAMD11, SAMD12, SAMD13, SAMD14, SAMD15, SAMD3, SAMD4A, SAMD4B, SAMD5, SAMD8, SAMD9, SAMHD1, SAMM50, SAMSN1,
SAMTOR, SANBR, SAP130, SAP18, SAP18P1, SAP25, SAP30, SAP30-DT, SAP30BP, SAP30L, SAP30L-AS1, SAPCD2, SAR1A, SAR1B, SARAF, SARDH, SARM1, SARNP, SARS1, SARS2, SART1, SART3, SASH1, SASH3, SASS6,
SAT1, SAT1-DT, SAT2, SATB1, SATB2, SATB2-AS1, SATL1, SAV1, SAXO1, SAXO2, SAXO3, SAXO4, SAXO5, SAXO6, SAYSD1, SBDS, SBDSP1, SBF1, SBF1P1, SBF2, SBF2-AS1, SBK1, SBK2, SBNO1, SBNO1-AS1,
SBNO2, SC5D, SCAANT1, SCAF1, SCAF11, SCAF4, SCAF8, SCAI, SCAMP1, SCAMP1-AS1, SCAMP2, SCAMP3, SCAMP4, SCAMP5, SCAND1, SCAND3, SCAND3-AS1, SCAP, SCAPER, SCARA3, SCARA5, SCARB1, SCARB2, SCARF1, SCARF2,
SCARNA13, SCARNA14, SCARNA16, SCARNA17, SCARNA2, SCARNA21, SCARNA22, SCARNA5, SCAT1, SCAT2, SCAT8, SCCPDH, SCD, SCD5, SCFD1, SCFD2, SCG2, SCG3, SCG5, SCG5-AS1, SCGB1C2, SCGB1D2, SCGB1D4, SCGB2A1, SCGB2B2,
SCGN, SCHIP1, SCIMP, SCIN, SCIRT, SCLT1, SCLY, SCMH1, SCMH1-DT, SCML1, SCML2, SCML4, SCN1A, SCN1B, SCN2A, SCN3A, SCN3B, SCN4A, SCN4B, SCN5A, SCN7A, SCN8A, SCN9A, SCNN1A, SCNN1B,
SCNN1D, SCNN1G, SCO1, SCO2, SCOC, SCP2, SCPEP1, SCRG1, SCRIB, SCRN1, SCRN2, SCRN3, SCRT1, SCTR-AS1, SCUBE1, SCUBE2, SCUBE3, SCX, SCYL1, SCYL2, SCYL3, SDAD1, SDAD1P1, SDC1, SDC2,
SDC3, SDC4, SDCBP, SDCBP2, SDCBP2-AS1, SDCCAG8, SDE2, SDF2, SDF2L1, SDF4, SDHA, SDHAF1, SDHAF2, SDHAF3, SDHAF4, SDHAP1, SDHAP2, SDHAP3, SDHAP4, SDHB, SDHC, SDHD, SDK1, SDK1-AS1, SDK2,
SDR16C5, SDR39U1, SDR42E1, SDR9C7, SDSL, SEC11A, SEC11C, SEC13, SEC14L1, SEC14L2, SEC14L3, SEC14L4, SEC14L5, SEC16A, SEC1P, SEC22A, SEC22B, SEC22C, SEC23A, SEC23A-AS1, SEC23B, SEC23IP, SEC24A, SEC24B, SEC24B-AS1,
SEC24C, SEC24D, SEC31A, SEC31B, SEC61A1, SEC61A2, SEC61B, SEC61G, SEC61G-DT, SEC62, SEC63, SECISBP2, SECISBP2L, SECTM1, SEH1L, SEL1L, SEL1L2, SEL1L3, SELENBP1, SELENOF, SELENOH, SELENOI, SELENOK, SELENOM, SELENON,
SELENOO, SELENOOLP, SELENOP, SELENOS, SELENOT, SELENOV, SELENOW, SELL, SEM1, SEMA3B, SEMA3C, SEMA3D, SEMA3F, SEMA3G, SEMA4A, SEMA4B, SEMA4C, SEMA4D, SEMA4F, SEMA4G, SEMA5A-AS1, SEMA5B, SEMA6A, SEMA6A-AS1, SEMA6B,
SEMA6C, SEMA7A, SEMG2, SENP1, SENP2, SENP3, SENP5, SENP6, SENP7, SENP8, SEPHS1, SEPHS1P6, SEPSECS, SEPTIN1, SEPTIN10, SEPTIN11, SEPTIN12, SEPTIN2, SEPTIN3, SEPTIN4, SEPTIN4-AS1, SEPTIN5, SEPTIN6, SEPTIN7, SEPTIN7-DT,
SEPTIN7P1, SEPTIN7P11, SEPTIN7P13, SEPTIN7P2, SEPTIN7P9, SEPTIN8, SEPTIN9, SEPTIN9-DT, SERAC1, SERBP1, SERF2, SERGEF, SERHL2, SERINC1, SERINC2, SERINC3, SERINC4, SERINC5, SERP1, SERPINA1, SERPINA10, SERPINA11, SERPINA12, SERPINA3, SERPINA4,
SERPINA5, SERPINA6, SERPINA7, SERPINB1, SERPINB10, SERPINB2, SERPINB5, SERPINB6, SERPINB8, SERPINB9, SERPINC1, SERPINE1, SERPINE2, SERPINF1, SERPINF2, SERPING1, SERPINH1, SERPINI1, SERPINI2, SERTAD1, SERTAD2, SERTAD3, SERTAD3-AS1, SERTAD4, SERTM1,
SESN1, SESN2, SESN3, SESTD1, SET, SETBP1, SETBP1-DT, SETD1A, SETD1B, SETD2, SETD3, SETD4, SETD5, SETD6, SETD9, SETDB1, SETDB2, SETMAR, SETP6, SETX, SEZ6, SEZ6L, SEZ6L2, SF1, SF3A1,
SF3A2, SF3A3, SF3B1, SF3B2, SF3B3, SF3B4, SF3B5, SF3B6, SFI1, SFMBT1, SFMBT2, SFN, SFPQ, SFR1, SFRP1, SFRP4, SFSWAP, SFT2D1, SFT2D2, SFT2D3, SFTA2, SFTA3, SFTPA2, SFTPC, SFXN1,
SFXN2, SFXN3, SFXN4, SFXN5, SGCA, SGCB, SGCE, SGF29, SGIP1, SGK1, SGK2, SGK3, SGMS1, SGMS2, SGO1, SGO2, SGPL1, SGPP1, SGPP2, SGSH, SGSM1, SGSM2, SGSM3, SGTA, SGTB,
SH2B1, SH2B2, SH2B3, SH2D2A, SH2D3A, SH2D3C, SH2D4A, SH2D5, SH2D6, SH2D7, SH3BGR, SH3BGRL, SH3BGRL2, SH3BGRL3, SH3BP1, SH3BP2, SH3BP4, SH3BP5, SH3BP5L, SH3D19, SH3GL1, SH3GL2, SH3GL3, SH3GLB1, SH3GLB2,
SH3KBP1, SH3PXD2A, SH3PXD2A-AS1, SH3PXD2B, SH3RF1, SH3RF2, SH3RF3, SH3TC1, SH3TC2, SH3TC2-DT, SH3YL1, SHANK1, SHANK2, SHARPIN, SHB, SHBG, SHC1, SHC2, SHC4, SHCBP1, SHCBP1L, SHD, SHF, SHFL, SHH,
SHISA3, SHISA4, SHISA5, SHISA8, SHISA9, SHISAL2A, SHISAL2B, SHKBP1, SHLD1, SHLD2, SHLD2P1, SHLD3, SHMT1, SHMT2, SHOC1, SHOC2, SHOX2, SHPK, SHPRH, SHQ1, SHROOM1, SHROOM3, SHTN1, SIAE, SIAH1,
SIAH2, SIDT1, SIDT2, SIGIRR, SIGLEC11, SIGLEC12, SIGLEC15, SIGMAR1, SIK2, SIK3, SIKE1, SIL1, SIM1, SIM2, SIMC1, SIN3A, SIN3B, SINHCAF, SIPA1, SIPA1L1, SIPA1L1-AS1, SIPA1L2, SIPA1L3, SIRAL1, SIRAL2,
SIRPA, SIRPB2, SIRPD, SIRT1, SIRT2, SIRT3, SIRT4, SIRT5, SIRT6, SIRT7, SIT1, SIVA1, SIX1, SIX2, SIX3, SIX3-AS1, SIX4, SIX5, SIX6, SKA1, SKA2, SKA3, SKAP1, SKAP2, SKI,
SKIC2, SKIC3, SKIC8, SKIDA1, SKIL, SKOR1, SKOR1-AS1, SKOR2, SKP1, SKP2, SLA, SLA2, SLAIN1, SLAIN2, SLAMF8, SLBP, SLC10A3, SLC10A4, SLC10A7, SLC11A1, SLC11A2, SLC12A1, SLC12A2, SLC12A2-DT, SLC12A4,
SLC12A5, SLC12A5-AS1, SLC12A6, SLC12A7, SLC12A8, SLC12A9, SLC12A9-AS1, SLC13A2, SLC13A3, SLC13A5, SLC14A1, SLC14A2, SLC15A1, SLC15A3, SLC15A4, SLC16A1, SLC16A10, SLC16A11, SLC16A13, SLC16A14, SLC16A14P1, SLC16A2, SLC16A3, SLC16A5, SLC16A6,
SLC16A7, SLC16A9, SLC17A1, SLC17A2, SLC17A3, SLC17A4, SLC17A5, SLC17A6, SLC17A7, SLC17A8, SLC17A9, SLC18A2, SLC18A3, SLC18B1, SLC19A1, SLC19A2, SLC19A3, SLC1A1, SLC1A2, SLC1A2-AS2, SLC1A3, SLC1A4, SLC1A5, SLC20A1, SLC20A2,
SLC22A10, SLC22A11, SLC22A14, SLC22A15, SLC22A16, SLC22A17, SLC22A2, SLC22A20P, SLC22A23, SLC22A3, SLC22A31, SLC22A4, SLC22A5, SLC22A7, SLC22A8, SLC22A9, SLC23A1, SLC23A2, SLC24A1, SLC24A3, SLC24A3-AS1, SLC24A4, SLC25A1, SLC25A10, SLC25A11,
SLC25A12, SLC25A13, SLC25A14, SLC25A15, SLC25A16, SLC25A17, SLC25A18, SLC25A19, SLC25A1P5, SLC25A2, SLC25A20, SLC25A21, SLC25A22, SLC25A23, SLC25A24, SLC25A25, SLC25A26, SLC25A27, SLC25A28, SLC25A29, SLC25A3, SLC25A30, SLC25A32, SLC25A33, SLC25A34,
SLC25A35, SLC25A36, SLC25A37, SLC25A38, SLC25A39, SLC25A4, SLC25A40, SLC25A42, SLC25A43, SLC25A44, SLC25A45, SLC25A46, SLC25A47, SLC25A48, SLC25A5, SLC25A5-AS1, SLC25A51, SLC25A52, SLC25A53, SLC25A5P1, SLC25A5P5, SLC25A6, SLC26A1, SLC26A10P, SLC26A11,
SLC26A2, SLC26A4, SLC26A6, SLC26A7, SLC27A1, SLC27A2, SLC27A3, SLC27A4, SLC27A5, SLC27A6, SLC28A1, SLC28A2, SLC28A2-AS1, SLC29A1, SLC29A2, SLC29A3, SLC29A4, SLC2A1, SLC2A1-DT, SLC2A10, SLC2A11, SLC2A12, SLC2A13, SLC2A14, SLC2A2,
SLC2A3, SLC2A4, SLC2A4RG, SLC2A5, SLC2A6, SLC2A8, SLC2A9, SLC2A9-AS1, SLC30A1, SLC30A10, SLC30A2, SLC30A3, SLC30A4, SLC30A5, SLC30A6, SLC30A6-DT, SLC30A7, SLC30A9, SLC31A1, SLC31A2, SLC33A1, SLC33A2, SLC34A1, SLC34A2, SLC34A3,
SLC35A1, SLC35A2, SLC35A3, SLC35A4, SLC35A5, SLC35B1, SLC35B2, SLC35B3, SLC35B4, SLC35C1, SLC35D1, SLC35D2, SLC35D3, SLC35D4, SLC35E1, SLC35E2B, SLC35E3, SLC35E4, SLC35F1, SLC35F2, SLC35F3, SLC35F5, SLC35F6, SLC35G1, SLC35G2,
SLC35H1, SLC36A1, SLC36A3, SLC36A4, SLC37A1, SLC37A2, SLC37A3, SLC37A4, SLC38A1, SLC38A10, SLC38A11, SLC38A12, SLC38A2, SLC38A2-AS1, SLC38A3, SLC38A4, SLC38A4-AS1, SLC38A5, SLC38A6, SLC38A7, SLC38A9, SLC39A1, SLC39A10, SLC39A11, SLC39A13,
SLC39A13-AS1, SLC39A14, SLC39A2, SLC39A3, SLC39A4, SLC39A5, SLC39A6, SLC39A7, SLC39A8, SLC39A9, SLC3A2, SLC40A1, SLC41A1, SLC41A2, SLC41A3, SLC41A3-AS1, SLC43A1, SLC43A2, SLC44A1, SLC44A2, SLC44A3, SLC44A3-AS1, SLC44A4, SLC45A2, SLC45A3,
SLC45A4, SLC46A1, SLC46A2, SLC46A3, SLC47A1, SLC47A2, SLC48A1, SLC49A3, SLC49A4, SLC4A11, SLC4A1AP, SLC4A2, SLC4A3, SLC4A4, SLC4A5, SLC4A7, SLC4A8, SLC4A8-AS1, SLC4A9, SLC50A1, SLC51A, SLC51B, SLC52A2, SLC52A3, SLC5A1,
SLC5A10, SLC5A11, SLC5A2, SLC5A3, SLC5A4-AS1, SLC5A4P1, SLC5A5, SLC5A6, SLC5A7, SLC5A9, SLC60A1, SLC60A2, SLC60A2-DT, SLC61A1, SLC66A1, SLC66A1LP, SLC66A2, SLC66A3, SLC67A1, SLC67A1-AS, SLC67A2, SLC68A1, SLC6A1, SLC6A11, SLC6A12,
SLC6A13, SLC6A15, SLC6A17, SLC6A18, SLC6A19, SLC6A2, SLC6A3, SLC6A4, SLC6A6, SLC6A8, SLC6A9, SLC71A1, SLC71A2, SLC71A3P, SLC75A1, SLC7A1, SLC7A10, SLC7A11, SLC7A2, SLC7A3, SLC7A5, SLC7A5-AS1, SLC7A5P1, SLC7A6, SLC7A6OS,
SLC7A7, SLC7A8, SLC7A9, SLC8A1, SLC8A2, SLC8A3, SLC8B1, SLC9A1, SLC9A2, SLC9A3-OT1, SLC9A3P2, SLC9A4, SLC9A5, SLC9A6, SLC9A7, SLC9A7P1, SLC9A8, SLC9A9, SLC9B1, SLC9B2, SLC9C1, SLC9D1, SLCO1B3, SLCO2A1, SLCO2B1,
SLCO3A1, SLCO4A1, SLCO4A1-AS1, SLCO4C1, SLCO5A1, SLCO5A1-AS1, SLCO6A1, SLEAR, SLF1, SLF2, SLFN11, SLFN12, SLFN12L, SLFN13, SLFN5, SLFNL1, SLIRP, SLIRP-OT1, SLIT1, SLIT1-AS1, SLIT2-IT1, SLIT3, SLITRK3, SLITRK6, SLK,
SLMAP, SLPI, SLTM, SLU7, SLURP1, SLX4, SLX4IP, SLX9, SMAD1, SMAD2, SMAD3, SMAD3-AS1, SMAD4, SMAD5, SMAD6, SMAD7, SMAD9, SMAGP, SMAP1, SMAP2, SMARCA1, SMARCA2, SMARCA4, SMARCA5, SMARCAD1,
SMARCAD1-DT, SMARCAL1, SMARCB1, SMARCC1, SMARCC2, SMARCD1, SMARCD2, SMARCD3, SMARCE1, SMBD1P, SMC1A, SMC1B, SMC2, SMC3, SMC4, SMC5, SMC6, SMCHD1, SMCO1, SMCO2, SMCO4, SMCR8, SMDT1, SMG1, SMG1P1,
SMG1P3, SMG1P5, SMG1P7, SMG5, SMG6, SMG7, SMG7-AS1, SMG8, SMG9, SMIM1, SMIM10L1, SMIM10L2A, SMIM10L2B, SMIM12, SMIM13, SMIM14, SMIM14-DT, SMIM15, SMIM19, SMIM2-AS1, SMIM20, SMIM22, SMIM24, SMIM26, SMIM29,
SMIM29-AS1, SMIM30, SMIM31, SMIM33, SMIM35, SMIM45, SMIM5, SMIM7, SMKR1, SMLR1, SMNDC1, SMNP, SMO, SMOC1, SMOC2, SMOX, SMPD1, SMPD2, SMPD3, SMPD4, SMPD4BP, SMPDL3A, SMPDL3B, SMS, SMTN,
SMTNL2, SMU1, SMUG1, SMURF1, SMURF2, SMYD2, SMYD3, SMYD4, SMYD5, SNAI1, SNAI2, SNAI3, SNAI3-AS1, SNAP23, SNAP25, SNAP25-AS1, SNAP29, SNAP47, SNAP91, SNAPC1, SNAPC2, SNAPC3, SNAPC4, SNAPC5, SNAPIN,
SNCA, SNCAIP, SNCAIP-AS3, SNCB, SNCG, SND1, SNED1, SNF8, SNHG1, SNHG10, SNHG11, SNHG12, SNHG15, SNHG16, SNHG17, SNHG18, SNHG19, SNHG20, SNHG21, SNHG25, SNHG26, SNHG28, SNHG29, SNHG3, SNHG31,
SNHG32, SNHG33, SNHG4, SNHG5, SNHG7, SNHG8, SNIP1, SNN, SNORA10, SNORA13, SNORA14B, SNORA16A, SNORA17A, SNORA17B, SNORA1B, SNORA20B, SNORA21, SNORA22, SNORA24, SNORA24B, SNORA26, SNORA38, SNORA3A, SNORA40C, SNORA44,
SNORA48, SNORA50C, SNORA51, SNORA53, SNORA57, SNORA60, SNORA70, SNORA70G, SNORA70J, SNORA71D, SNORA71E, SNORA73A, SNORA73B, SNORA74, SNORA74C-1, SNORA74D, SNORA77B, SNORA78, SNORA7A, SNORA9, SNORC, SNORD101, SNORD104, SNORD110, SNORD113-5,
SNORD114-1, SNORD114-18, SNORD114-19, SNORD114-23, SNORD114-24, SNORD114-28, SNORD114-5, SNORD114-6, SNORD115-1, SNORD115-17, SNORD115-48, SNORD116-20, SNORD118, SNORD12, SNORD121B, SNORD12B, SNORD12C, SNORD13, SNORD13P3, SNORD15A, SNORD15B, SNORD17, SNORD19, SNORD1A, SNORD1B,
SNORD1C, SNORD2, SNORD25, SNORD26, SNORD27, SNORD28, SNORD32A, SNORD33, SNORD34, SNORD35B, SNORD37, SNORD38A, SNORD38B, SNORD3J, SNORD42B, SNORD43, SNORD45B, SNORD45C, SNORD46, SNORD48, SNORD49A, SNORD50B, SNORD51, SNORD52, SNORD54,
SNORD55, SNORD58A, SNORD58B, SNORD59A, SNORD60, SNORD61, SNORD63B, SNORD67, SNORD7, SNORD70B, SNORD71, SNORD82, SNORD84, SNORD94, SNORD95, snoZ196, SNPH, SNRK, SNRNP200, SNRNP25, SNRNP27, SNRNP35, SNRNP40, SNRNP48, SNRNP70,
SNRPA, SNRPA1, SNRPA1-DT, SNRPB, SNRPB2, SNRPC, SNRPD1, SNRPD2, SNRPD3, SNRPE, SNRPF, SNRPF-DT, SNRPG, SNRPN, SNTA1, SNTB1, SNTB1-AS2, SNTB2, SNTG1, SNTG2, SNTG2-AS1, SNU13, SNUPN, SNURF, SNW1,
SNX1, SNX10, SNX10-AS1, SNX11, SNX12, SNX13, SNX14, SNX15, SNX16, SNX17, SNX18, SNX19, SNX2, SNX21, SNX22, SNX24, SNX25, SNX25P1, SNX27, SNX29, SNX29P2, SNX3, SNX30, SNX30-DT, SNX31,
SNX32, SNX33, SNX4, SNX5, SNX6, SNX7, SNX8, SNX9, SOAT1, SOAT2, SOBP, SOCS1, SOCS2, SOCS2-AS1, SOCS3, SOCS3-DT, SOCS4, SOCS5, SOCS6, SOCS7, SOD1, SOD2, SOD3, SOFU1, SOHLH2,
SON, SORBS1, SORBS2, SORBS2-AS1, SORBS3, SORCS1, SORCS2, SORCS3-AS1, SORD, SORD2P, SORL1, SORL1-AS1, SORT1, SOS1, SOS2, SOWAHA, SOWAHB, SOWAHC, SOWAHCP5, SOWAHD, SOX1, SOX1-OT, SOX11, SOX12, SOX13,
SOX14, SOX17, SOX18, SOX2, SOX2-OT, SOX21-AS1, SOX3, SOX30, SOX5, SOX6, SOX9, SOX9-AS1, SP1, SP100, SP110, SP140, SP140L, SP2, SP3, SP4, SP5, SP6, SP7, SP8, SP9,
SPA17, SPAAR, SPACA4, SPACA5, SPACA6, SPACA6-AS1, SPACA7, SPACA9, SPAG1, SPAG16, SPAG17, SPAG4, SPAG5, SPAG6, SPAG7, SPAG8, SPAG9, SPAM1, SPARC, SPARCL1, SPART, SPART-AS1, SPAST, SPATA1, SPATA13,
SPATA17, SPATA18, SPATA2, SPATA20, SPATA22, SPATA24, SPATA2L, SPATA31A6, SPATA31E1, SPATA31G1, SPATA32, SPATA33, SPATA4, SPATA41, SPATA6, SPATA6L, SPATA7, SPATA8-AS1, SPATA9, SPATC1L, SPATS2, SPATS2L, SPC24, SPC25, SPCS1,
SPCS2, SPCS3, SPCS3-AS1, SPDEF, SPDL1, SPDYA, SPDYE3, SPECC1, SPECC1-DT, SPECC1L, SPECC1L-ADORA2A, SPECC1P2, SPEF1, SPEF2, SPEG, SPEN, SPEN-AS1, SPESP1, SPG11, SPG21, SPHK1, SPHK2, SPICE1, SPICP3, SPICP4,
SPIDR, SPIN1, SPIN2A, SPIN2B, SPIN3, SPIN4, SPINDOC, SPINK13, SPINK2, SPINK4, SPINK5, SPINK9, SPINT1, SPINT1-AS1, SPINT2, SPIRE1, SPIRE2, SPMAP2, SPMAP2L, SPMIP1, SPMIP10, SPMIP3, SPMIP4, SPMIP5, SPMIP6,
SPNS1, SPNS2, SPNS3, SPO11, SPOCD1, SPOCK1, SPOCK2, SPOCK3, SPON2, SPOP, SPOPL, SPOUT1, SPP1, SPPL2A, SPPL2B, SPPL3, SPR, SPRED1, SPRED2, SPRED3, SPRING1, SPRR3, SPRTN, SPRY1, SPRY2,
SPRY4, SPRYD3, SPRYD4, SPRYD7, SPSB1, SPSB3, SPSB4, SPTAN1, SPTB, SPTBN1, SPTBN2, SPTBN4, SPTBN5, SPTLC1, SPTLC1P1, SPTLC2, SPTLC3, SPTSSA, SPTSSB, SPTY2D1, SPX, SQLE, SQLE-DT, SQOR, SQSTM1,
SRA1, SRARP, SRBD1, SRC, SRCAP, SRCAP-AS1, SRCIN1, SRD5A1, SRD5A3, SRD5A3-AS1, SREBF1, SREBF2, SREK1, SREK1IP1, SRF, SRFBP1, SRGAP1, SRGAP2, SRGAP2C, SRGAP3, SRGN, SRI, SRL, SRM, SRP14,
SRP14-DT, SRP19, SRP54, SRP68, SRP72, SRP72P2, SRP9, SRPK1, SRPK2, SRPRA, SRPRB, SRPX, SRR, SRRD, SRRM1, SRRM2, SRRM2-AS1, SRRM3, SRRM4, SRRM5, SRRT, SRSF1, SRSF10, SRSF11, SRSF2,
SRSF3, SRSF4, SRSF5, SRSF6, SRSF7, SRSF8, SRSF9, SRXN1, SS18, SS18L1, SS18L2, SSB, SSBP1, SSBP2, SSBP3, SSBP3P5, SSBP4, SSC4D, SSC5D, SSH1, SSH2, SSH3, SSMEM1, SSNA1, SSPOP,
SSR1, SSR2, SSR3, SSR4, SSR4P1, SSRP1, SST, SSTR1, SSTR2, SSTR5, SSTR5-AS1, SSU72, SSU72-AS1, SSUH2, SSX2IP, ST13, ST13P17, ST18, ST20, ST20-MTHFS, ST3GAL1, ST3GAL2, ST3GAL3, ST3GAL4, ST3GAL5,
ST3GAL6, ST6GAL1, ST6GAL2, ST6GALNAC1, ST6GALNAC2, ST6GALNAC4, ST6GALNAC5, ST6GALNAC6, ST6GALNAC6-1, ST7-AS1, ST7-OT4, ST7L, ST8SIA1, ST8SIA2, ST8SIA4, ST8SIA6, ST8SIA6-AS1, STAB2, STAC, STAC2, STAG1, STAG1-DT, STAG2, STAG3, STAG3L1,
STAG3L3, STAG3L4, STAG3L5P, STAM, STAM-DT, STAM2, STAMBP, STAMBPL1, STAP1, STAP2, STAR, STARD10, STARD13, STARD13-AS, STARD3, STARD3NL, STARD4, STARD5, STARD6, STARD7, STARD8, STARD9, STAT1, STAT2, STAT3,
STAT4, STAT4-AS1, STAT5A, STAT5B, STAT6, STAU1, STAU2, STAU2-AS1, STC1, STC2, STEAP1, STEAP2, STEAP2-AS1, STEAP3, STEAP4, STEEP1, STIL, STIM1, STIM1-AS1, STIM2, STIM2-AS1, STIMATE, STIMATE-MUSTN1, STING1, STIP1,
STK10, STK11, STK11IP, STK16, STK17A, STK17B, STK24, STK25, STK26, STK3, STK31, STK32A, STK32B, STK32C, STK33, STK35, STK36, STK38, STK38L, STK4, STK4-DT, STK40, STKLD1, STMN1, STMN3,
STMND1, STMP1, STN1, STOM, STOML1, STOML2, STON1, STON1-GTF2A1L, STON2, STOX1, STOX2, STPG1, STPG2, STPG3, STPG3-AS1, STPG4, STRA6, STRADA, STRADB, STRAP, STRBP, STRCP1, STRIP1, STRIP2, STRN,
STRN3, STRN4, STT3A, STT3A-AS1, STT3B, STUB1, STUB1-DT, STUM, STX10, STX11, STX12, STX16, STX16-NPEPL1, STX17, STX18, STX18-AS1, STX19, STX1A, STX1B, STX2, STX3, STX4, STX5, STX5-DT, STX6,
STX7, STX8, STXBP1, STXBP2, STXBP3, STXBP4, STXBP5, STXBP5-AS1, STXBP5L, STXBP6, STYK1, STYX, STYXL1, SUB1, SUCLA2, SUCLA2-AS1, SUCLG1, SUCLG2, SUCLG2-DT, SUCO, SUDS3, SUFU, SUGCT, SUGP1, SUGP2,
SUGT1, SUGT1-DT, SUGT1P1, SUGT1P3, SUGT1P4-STRA6LP, SUGT1P4-STRA6LP-CCDC180, SULF1, SULF2, SULT1A1, SULT1A2, SULT1C2, SULT1C3, SULT1C4, SULT2A1, SULT2B1, SULT4A1, SULT6B1, SUMF2, SUMO1, SUMO2, SUMO2P19, SUMO3, SUN1, SUN2, SUN3,
SUOX, SUPT16H, SUPT20H, SUPT3H, SUPT4H1, SUPT5H, SUPT6H, SUPT7L, SUPV3L1, SURF1, SURF2, SURF4, SUSD1, SUSD2, SUSD3, SUSD4, SUSD5, SUSD6, SUV39H1, SUV39H2, SUZ12, SV2A, SV2B, SV2C, SVBP,
SVIL, SVIL-AS1, SVIP, SVOP, SWAP70, SWI5, SWSAP1, SWT1, SYAP1, SYBU, SYCE1L, SYCE2, SYCE3, SYCP1, SYCP2, SYCP2L, SYDE1, SYDE2, SYF2, SYK, SYMPK, SYN1, SYN2, SYN3, SYNC,
SYNCRIP, SYNCRIPP1, SYNDIG1L, SYNE1, SYNE1-AS1, SYNE2, SYNE3-AS1, SYNE4, SYNGAP1, SYNGR1, SYNGR2, SYNGR3, SYNGR4, SYNJ1, SYNJ2, SYNJ2BP, SYNJ2BP-COX16, SYNM, SYNPO, SYNPO2, SYNPO2L-AS1, SYNPR, SYNRG, SYP, SYP-AS1,
SYPL1, SYPL2, SYS1, SYS1-DBNDD2, SYSRN, SYT1, SYT10, SYT11, SYT12, SYT13, SYT14, SYT16, SYT17, SYT2, SYT3, SYT4, SYT5, SYT6, SYT7, SYT8, SYT9, SYT9-AS1, SYTL1, SYTL2, SYTL3,
SYTL4, SYVN1, SZRD1, SZT2, TAAR5, TAB1, TAB2, TAB2-AS1, TAB3, TAC1, TACC1, TACC2, TACC3, TACO1, TACR1, TACR1-AS1, TACR2, TACR3, TADA1, TADA2A, TADA2B, TADA3, TAF1, TAF10, TAF11,
TAF12, TAF13, TAF15, TAF1A, TAF1A-AS1, TAF1B, TAF1C, TAF1D, TAF1L, TAF2, TAF3, TAF4, TAF4B, TAF5, TAF5L, TAF6, TAF6L, TAF7, TAF8, TAF9, TAF9B, TAFA2, TAFA4, TAFA5, TAFAZZIN,
TAGAP, TAGAP-AS1, TAGLN, TAGLN2, TAGLN3, TAL1, TALDO1, TAMALIN, TAMM41, TANC1, TANC2, TANGO2, TANGO6, TANK, TAOK1, TAOK2, TAOK3, TAP1, TAP2, TAPBP, TAPBPL, TAPT1, TAPT1-AS1, TARBP1, TARBP2,
TARDBP, TARID, TARS1, TARS2, TARS3, TAS1R1, TAS2R15P, TAS2R19, TAS2R2, TAS2R20, TASOR, TASOR2, TASP1, TAT-AS1, TATDN1, TATDN2, TATDN3, TAX1BP1, TAX1BP1-AS1, TAX1BP3, TBC1D1, TBC1D10A, TBC1D10B, TBC1D10C, TBC1D12
